GO term: extracellular matrix constituent secretion
Species: Drosophila melanogaster
Database: Gene Ontology annotations
Description: The controlled release of molecules that form the extracellular matrix, including carbohydrates and glycoproteins by a cell.
Identifier: GO:0070278
Synonyms: ECM constituent secretion; ECM secretion
Parent terms: is a secretion by cell; part of extracellular matrix organization
Child terms with annotated genes: basement membrane constituent secretion (5)
Aspect: biological process
Evidence codes: IMP mutant phenotype

Genes annotated directly (4):
- Pgant3 (Polypeptide N-Acetylgalactosaminyltransferase 3): involved in, IMP PMID:20371600
- Sec23 (Secretory 23): involved in, IMP PMID:20520821
- Sec24CD (Secretory 24CD): involved in, IMP PMID:20520821
- SPARC (Secreted protein, acidic, cysteine-rich): involved in, IMP PMID:18445681

Further genes annotated to more specific terms (5):
Crag Ehbp1 Rab10 Rab8 strat
